Gene set: Branched-chain Amino Acid Catabolic Process (GO:0009083)
Species: Homo sapiens
Database: Enrichr library GO Biological Process 2026
Set type: genes annotated to a Gene Ontology biological process
Resource: http://www.geneontology.org/

Genes (22):
HMGCL, BCKDHA, ALDH6A1, AUH, BCKDK, BCAT2, HIBADH, BCKDHB, ACADSB, DBT, MCCC2, HSD17B10, HIBCH, MCCC1, DLD, IVD, SLC25A44, ACAT1, BCAT1, PPM1K, HMGCLL1, ECHS1
